Organism: Macaca fascicularis
Source: singleCellBase
Tissue: Heart

Markers, PMID 32371953 (4):
COL1A1, LUM, PCOLCE, PEBP4

Cell type: Fibroblasts, Heart
Subtypes: Adventitial fibroblasts
Papers: A single-cell transcriptomic landscape of primate arterial aging
